GO term: insulin receptor substrate binding
Species: Macaca mulatta
Database: Gene Ontology annotations
Description: Binding to an insulin receptor substrate (IRS) protein, an adaptor protein that bind to the transphosphorylated insulin and insulin-like growth factor receptors, are themselves phosphorylated and in turn recruit SH2 domain-containing signaling molecules to form a productive signaling complex.
Identifier: GO:0043560
Synonyms: insulin receptor substrate [protein] binding; IRS [protein] binding; IRS binding
Parent terms: is a protein binding
Aspect: molecular function
Evidence codes: IEA electronic annotation; ISS sequence or structural similarity

Genes annotated directly (1):
- INSR (insulin receptor): enables, IEA; ISS

Genes annotated directly: enables, IEA (8):
GRB2, IGF1R, NUCLEOLIN, PRKCZ, PIK3CA, INSRR, PRKCD, PIK3R1
